# toll-like receptor 9 signaling pathway

Organism: Canis lupus familiaris
Source: Gene Ontology annotations
Aspect: biological process
Evidence codes: IBA biological aspect of ancestor; IEA electronic annotation

The series of molecular signals initiated by a ligand binding to the endolysosomal toll-like receptor 9.

Genes annotated directly (1):
- UNC93B1 (unc-93 homolog B1, TLR signaling regulator): involved in, IBA; IEA

Genes annotated directly: involved in, IEA (7):
- HAVCR2 (hepatitis A virus cellular receptor 2)
- MYD88 (MYD88 innate immune signal transduction adaptor)
- NR1H4 (nuclear receptor subfamily 1 group H member 4)
- PIK3AP1 (phosphoinositide-3-kinase adaptor protein 1)
- IRAK1 (interleukin 1 receptor associated kinase 1)
- TNIP2 (TNFAIP3 interacting protein 2)
- TLR9 (toll like receptor 9)

Identifier: GO:0034162
Synonyms: TLR9 signaling pathway; toll-like receptor 9 signalling pathway
Parent terms: is a endolysosomal toll-like receptor signaling pathway
